Organism: Canis lupus familiaris
Source: Gene Ontology annotations
Aspect: biological process
Evidence codes: IBA biological aspect of ancestor; IEA electronic annotation

Genes annotated directly (3):
- GHITM (growth hormone inducible transmembrane protein): involved in, IBA; IEA
- LETM1 (leucine zipper and EF-hand containing transmembrane protein 1): involved in, IEA
- SLC8B1 (solute carrier family 8 member B1): involved in, IEA

GO term: calcium export from the mitochondrion
A process in which a calcium ion (Ca2+) is transported out of the mitochondrial matrix, and into the cytosol.
Identifier: GO:0099093
Synonyms: calcium ion transmembrane export from mitochondrion; mitochondrial calcium release
Parent terms: is a mitochondrial calcium ion transmembrane transport; is a release of sequestered calcium ion into cytosol
